# PMC7877356-CAM4-10-529-s001.doc-0-AKT1 AKT1

Organism: Homo sapiens
Source: Enrichr library Rummagene kinases
Set type: gene sets mined from supplementary tables of open-access papers
Resource: https://rummagene.com/

Genes (28):
- ARID1A (AT-rich interaction domain 1A)
- BARD1 (BRCA1 associated RING domain 1)
- BRD4 (bromodomain containing 4)
- CBL (Cbl proto-oncogene)
- CDC73 (cell division cycle 73)
- CDKN2C (cyclin dependent kinase inhibitor 2C)
- CTNNA1 (catenin alpha 1)
- DNMT3A (DNA methyltransferase 3 alpha)
- ERBB4 (erb-b2 receptor tyrosine kinase 4)
- FANCL (FA complementation group L)
- FGF6 (fibroblast growth factor 6)
- FUBP1 (far upstream element binding protein 1)
- GRM3 (glutamate metabotropic receptor 3)
- IDH2 (isocitrate dehydrogenase (NADP(+)) 2)
- JAK3 (Janus kinase 3)
- MAP3K13 (mitogen-activated protein kinase kinase kinase 13)
- MITF (melanocyte inducing transcription factor)
- MTOR (mechanistic target of rapamycin kinase)
- NFKBIA (NFKB inhibitor alpha)
- NSD2 (nuclear receptor binding SET domain protein 2)
- NTRK3 (neurotrophic receptor tyrosine kinase 3)
- PMS2 (PMS1 homolog 2, mismatch repair system component)
- PTEN (phosphatase and tensin homolog)
- RAD52 (RAD52 DNA repair protein)
- ROS1 (ROS proto-oncogene 1, receptor tyrosine kinase)
- SMAD4 (SMAD family member 4)
- SRC (SRC proto-oncogene, non-receptor tyrosine kinase)
- TIPARP (TCDD inducible poly(ADP-ribose) polymerase)

Study: PMC7877356
